Organism: Homo sapiens
Source: ChEA3 tissue library, urinary
Content: genes co-expressed with the factor in samples of this tissue

Co-expressed genes (300):
ZSCAN18, GABBR1, ZNF558, GTF2IRD2B, ZNF334, MEIS1, TSPOAP1, LUC7L, DPP6, GPR173, RIMBP2, HOXB3, NPIPA1, ZNF84, ZNF671, KAT6B, ZNF418, TIA1, DNMT3A, DCAF5, TTC28, CLIP3, SYNGAP1, NREP, RTL5,
NOL4L, ZSCAN1, EFS, IL11RA, ZNF354C, PLEKHG2, DNAH10OS, EVL, FBN3, ZNF423, AC009336.19, MZF1, TENM4, MATCAP1, ADAMTS10, COL9A1, NOVA1, DLG4, ZMAT1, WT1, PCDHGC3, PKDCC, ZNF827, ZNF559, NCAM1,
NPIPB5, ZNF266, TEAD2, WDR19, RBM6, IP6K2, TTC17, TRIL, NR2F1, HOXD4, GOLGA6L9, NFATC4, UPF3A, SLC35E2B, ZNF248, MAGED4B, CPAMD8, CCNL2, PRRT2, RP11-1212A22.4, SMARCD3, NPIPB11, CDK10, HOXB5, C20orf96,
PRSS50, PAX2, RCBTB2, ITGA8, ATAT1, AHSA2P, DTX3, TMEM198B, HOXD10, PCGF3, WASH2P, WDR86, EBF4, PNISR, MEX3A, GPC3, KLHL14, ZNF10, ZNF300, B4GALNT4, ZNF439, REC8, ROBO2, PACS2, ZNF618,
LRRC4B, FOXC2, LENG8, HOXD9, CEP95, RBM5, LUC7L3, ARGLU1, IL17RD, ZNF532, COL26A1, PEG3, TRIM45, ITM2C, PCDHB15, GDNF, AGER, POGZ, PLA2G4B, VN1R1, ZBED5, MPHOSPH8, CHKB, GFRA2, NDN,
SSBP3, DOC2B, DPP10, GPX7, PCMTD2, EPM2AIP1, MYO15B, HIF3A, GRIK5, NR2F2, MEIS2, GLI1, ZNF542P, DCHS1, CROCC, C1QTNF7, ADGRG2, CNTFR, GLG1, ZBTB46, SMO, PDE6B, SCUBE3, DYNC2I1, PNMA3,
TTLL3, ZNF577, FRMD4A, PRDM11, ALDH1A2, C1QTNF3, PLEKHG4B, HGSNAT, ITGA9, CPXM1, ZNF300P1, MDK, SETBP1, BOC, UNC5C, IFT140, ZFP3, TRIM44, NNAT, MFAP2, DNM1, LRRIQ1, MEST, RP11-524C21.1, ZNF83,
ARMCX4, CH17-5A7.1, RP11-231C14.4, MXRA8, KNDC1, ZNF709, ROR2, SHC2, EMID1, TRIB2, KMT5B, RSRP1, ANKRD10, RBM25, FGF17, ST8SIA2, NAB2, CDH20, ZNF663P, GOLGA8B, TMEM178A, ZC3H13, CFAP91, HEPH, TRPM5,
PCED1A, NTRK2, DGKK, ZNF251, PARP6, SALL1, GOLGA8A, TP53BP1, BTNL2, HEXD, HOXC6, FGFR2, SRSF5, NBPF14, SLC27A1, RNF144A, GIGYF1, RSF1, CTD-3018O17.5, ZNF785, SLC22A17, CSAD, SPACA6, APBB3, ARHGAP33,
NAIP, ZNF385C, NPIPP1, TMEM100, NRIP2, NCAPGP1, COL21A1, CD248, YJU2B, CDH11, LRRC4C, COL9A2, PILRB, FREM1, PCDH18, CEP164, SEMA6C, PCBP4, TSC1, CHRNA7, OBSCN, MIB2, FNBP4, TSC2, HMCN1,
PABPN1, ADAMTS15, CLK1, ST6GALNAC4P1, NEO1, EGFL8, ZNF496, GPRASP1, APPL2, EYA1, FBXL7, PLPP5, TCF12, ARHGAP6, SECISBP2, PTOV1, NPAS4, AC138969.4, CASP9, TRA2A, ZNF467, HOXB6, NPIPB3, SEPTIN6, PLEKHA4,
SIX5, DMPK, AUTS2, DACH1, IQCN, TCF7L1, ABCD4, ECHDC2, ZNF517, CXCL12, PLPPR3, ARHGEF40, RP11-213G2.5, HYDIN, PIANP, HOXC5, PI4KAP2, COL13A1, UNCX, KIF26B, NYNRIN, SLTM, POLI, NPIPA7, PABPC1L

Transcription factor: ZNF135 (zinc finger protein 135)
